# EPB41L3

Organism: Homo sapiens
Source: miEAA, NPInter mature

microRNAs (54):
- hsa-miR-526b-3p
- hsa-miR-1271-5p
- hsa-miR-32-3p
- hsa-miR-182-3p
- hsa-miR-370-3p
- hsa-miR-93-3p
- hsa-miR-544a
- hsa-miR-25-3p
- hsa-miR-454-3p
- hsa-miR-410-3p
- hsa-miR-664a-3p
- hsa-miR-130b-3p
- hsa-miR-582-3p
- hsa-miR-579-3p
- hsa-miR-539-5p
- hsa-miR-1226-3p
- hsa-miR-493-3p
- hsa-miR-329-3p
- hsa-miR-92a-1-5p
- hsa-miR-363-3p
- hsa-miR-514b-3p
- hsa-miR-1224-3p
- hsa-miR-544b
- hsa-miR-514a-3p
- hsa-miR-4295
- hsa-miR-1304-5p
- hsa-miR-890
- hsa-miR-6893-3p
- hsa-miR-409-3p
- hsa-miR-508-3p
- hsa-miR-367-3p
- hsa-miR-92b-3p
- hsa-miR-299-3p
- hsa-miR-154-3p
- hsa-miR-106a-3p
- hsa-miR-96-3p
- hsa-miR-497-3p
- hsa-miR-891b
- hsa-miR-2054
- hsa-miR-659-3p
- hsa-miR-548k
- hsa-miR-877-3p
- hsa-miR-130a-3p
- hsa-miR-143-3p
- hsa-miR-184
- hsa-miR-382-3p
- hsa-miR-494-3p
- hsa-miR-488-3p
- hsa-miR-362-3p
- hsa-miR-302f
- hsa-miR-450b-3p
- hsa-miR-183-3p
- hsa-miR-4305
- hsa-miR-205-3p
